# Beck-Fahrner Syndrome

Organism: Homo sapiens
Source: Rat Genome Database disease ontology annotations
Evidence codes: IAGP association of genotype and phenotype

A developmental disorder characterized by global developmental delay with variably impaired intellectual development.

Genes annotated directly (1):
- TET3 (tet methylcytosine dioxygenase 3): IAGP from ClinVar; IAGP from OMIM; IAGP from ClinVar PMID:19372391; 2 more

Identifier: DOID:9006264
Synonyms: BEFAHRS; TET3 DEFICIENCY; TET3-RELATED BECK-FAHRNER SYNDROME; TET3-RELATED CONDITION
Parent terms: is a syndrome; is a Developmental Disabilities
